microRNA set: SUPT20H
Species: Homo sapiens
Database: miEAA, TransmiR Transcription factors precursor

microRNAs (1):
- hsa-mir-4485
